Organism: Homo sapiens
Source: Enrichr library Cancer Cell Line Encyclopedia
Set type: genes highly expressed in a cancer cell line relative to other lines
Resource: https://portals.broadinstitute.org/ccle/home

Genes (425):
RPH3AL, SERPINI2, LRRC10B, TNP1, PCDHB4, IQUB, CPA1, MAN1C1, FOXJ1, SVOP, F2, RPRM, NEGR1, LOC646627, GABRA1, ADGRL3, SPMIP6, APOA2, TPPP3, PROC, DUSP13B, DCX, DLL4, TMEM86B, C12orf42,
TRPM6, APOA1, MTMR7, ODAD1, DDC, SAMD5, DACT1, LINC00487, THRB, THPO, MARCHF8, LOC100652843, FAM135B, CACNA1H, CPLX1, PER3P1, MGAM, C1QL1, NR0B2, RAP1GAP2, CDK5R2, C2, FLJ33996, TMEM176B, FAM222A,
S100Z, RFX3, GHR, LINC01465, ROBO2, DISP3, GHRHR, SH3RF3, MIR7-3HG, DYRK1B, ZBBX, SYT4, FEV, ROR2, HOXA1, SLIT1, CPB1, KCNT2, SRRM4, FBXO15, HFM1, EFCAB6, HOTAIRM1, INSM1, KCNMB2,
PKD2L1, RFX6, TM4SF4, TTTY14, XG, DRC1, CACNA2D1, CA5A, RAPGEF4, AMBP, PCDHB7, KCNB1, DNAH7, USP9Y, LOC100506409, BACE1, COL22A1, NPTX1, GRP, CRYBA2, APOC1, GC, MZF1, AKR7A3, SALL4,
CALCA, MGAT4A, NOVA1, HOXA2, KCTD16, HYDIN, ARMC3, ACVR1C, TMEM145, GAS2, KRABD1, PLXNA2, MVK, FOXN4, PCDHB6, KCNJ6, TOLLIP, HEPACAM2, CARD18, LOC100505725, SLC38A11, RALYL, ECHDC3, CYP2C8, BSN,
ASTN1, MAML3, KCNH7, APOBEC2, FAM162B, SCT, SLC29A4, CFAP184, DTX3, SLC38A4, SPOCK3, CDH12, FSTL5, MYO18B, LRRC73, PDE11A, APOE, FNDC5, PLCL1, NAALAD2, WDR49, GPBAR1, KCNH6, HNF1A, SERPINA1,
PIGT, RIMKLA, PEX19, PPM1L, GPATCH3, GABRB2, OR7D2, SLC7A14, TTR, CFAP45, FGF12, KLB, SHOX2, GSTA1, RTL5, CHGA, LOC100505639, UBE2QL1, ZNF662, GCM1, GALNT13, ARX, ZSCAN22, ZNF300P1, UTY,
PCDHB12, PLPPR1, ZFAND4, MMP26, CCM2L, CFAP95, RIT2, RCAN3, NOL4, PHYHIPL, LOC404266, L3MBTL1, CLXN, F10, ODAD4, F7, NPW, THSD7A, SLC7A2, LOC100144604, PRLHR, FFAR2, LRRC36, KAT6B, CDKAL1,
IQCC, PCDHB13, LINC02905, ADGRD1, BHMT, CLSTN2, POU3F3, SLC5A12, ALPK3, ZNF620, NFASC, FHAD1, SHISA8, GRIK3, PDK4, SRGAP3-AS2, GOLT1A, FLRT1, TTTY15, LOC400655, AMER3, IHH, OR51E1, LOC100506827, ZNF132,
NPC1L1, IGLV7-43, AGT, PROX1, UNC79, COL2A1, LMX1A, FKBP1B, FBXW7, RDH12, FOXO4, MYO3A, VSTM2L, GJA4, PKIB, BKGD, NECAB1, PEX5L, RIMBP2, F9, SLC66A1, PCDH19, PDZRN3, SEMA6A, PDGFRA,
CCDC190, LOC100507043, LOC100287216, KIRREL2, RIMS2, ST18, NPAS3, TEKT1, ADGRA1, GNAO1, CHD6, BHLHE22, ZNF233, PTBP2, ESYT1, ONECUT2, C19orf44, GCK, RIBC2, KCNJ3, WDR38, TPH2, LIN7A, A1CF, LOC100507353,
CFAP126, MTTP, SYT7, CALCB, ANXA13, NR3C2, SPATA17, RAMP2, CPEB3, CXXC4, PCSK2, FOXA2, CHRD, LOC285548, PRR19, CFAP276, CADM2, TBL1Y, RGS22, RFX2, GRIN3A, FRY-AS1, BHMT2, CRIP3, GATA4,
GRIK2, ZBTB16, HOXB8, PAX4, TRHDE, SCGN, RIC3, SCAMP5, ADH1A, DMGDH, NEURL2, CLVS2, SCG3, NWD2, CBFA2T3, CDK18, DIPK2A, KCNJ5, LOC100506433, SCGB1A1, RAB3C, CIMAP3, AFDN, SORBS1, INSM2,
LINC01558, ZSWIM5, RPRML, ISLR, RTN4RL2, PLCXD3, TMEM169, DOCK8-AS1, PLEKHB1, ANKRD33, FAM174B, PRLR, C14orf93, DEUP1, CFAP20DC, PGM5-AS1, PGM5, BEST4, GRIA2, CACNA1A, LOC100505547, CARTPT, CADPS, DNALI1, PCDHA2,
ADCY2, LRRC31, POU4F2, GUCY2C, ARHGAP19-SLIT1, LOC100505683, GFRA3, ONECUT1, LOC100506247, SYP, LOC100506994, MAN1A1, TMEM176A, SLCO6A1, COQ10A, ZSWIM3, FSD1L, VWA5B2, PLA2G12B, DLL3, NPY, AGXT, FOXA3, NCALD, HNF4G,
LOC441179, SEZ6, UNC80, AP3B2, C1QTNF3, NKX2-2, CBFA2T2, PPP3R2, ZNF225, BRSK2, NLGN4Y, GPRIN3, UNC119B, TAL2, LOC283392, MORN5, RPS6KC1, ANKRD53, SEZ6L, TEKT2, SERPINA10, SYT2, CYP7B1, NEUROD1, TMEM132D,
CHGB, STXBP5L, SERPINF2, OLFML2B, CLDN14, ZBTB18, LOC283481, GUSBP1, CABP7, FOLH1, CFAP70, GABRG2, ASCL1, KCNB2, CDH19, GPR88, TP53BP2, TTC29, KCNC1, MYLK4, GDAP1L1, SLC38A3, ACOT8, LINC00261, KCNE4

Set: ECC12 STOMACH
